Permanent neonatal diabetes mellitus-pancreatic and cerebellar agenesis syndrome
Homo sapiens, Orphanet rare diseases and associated genes

A rare neurologic disease characterized by neonatal diabetes mellitus associated with cerebellar and/or pancreatic agenesis. Absence or hypoplasia of the cerebellum and severe intra-uterine growth retardation can be detected prenatally. Patients also present with facial dysmorphism (a triangular face, small chin, low set ears), flexion contractures of the arms and legs, very little subcutaneous fat, and optic nerve hypoplasia. The disease is lethal in the neonatal period.

Identifier: ORPHA:65288
Parent terms: is a Syndrome with a cerebellar malformation as a major feature; is a Genetic syndrome with a cerebellar malformation as a major feature; is a Neonatal diabetes mellitus

Associated genes (1):
- PTF1A (pancreas associated transcription factor 1a): disease-causing germline mutation(s), PMID:15543146 PMID:20301317
